# Familial Hemophagocytic Lymphohistiocytoses

Organism: Homo sapiens
Source: Rat Genome Database disease ontology annotations
Evidence codes: IAGP association of genotype and phenotype

Hemophagocytic lymphohistiocytosis (HLH), a rare autosomal recessive disorder, is characterized by massive infiltration of several organs by activated lymphocytes and macrophages. The clinical features of the disease include fever, hepatosplenomegaly, cytopenia, and less frequently central nervous system involvement. In FHL, the familial form of the disease, first episodes occur mostly during infancy, with a rapidly fatal outcome if untreated. Diagnostic criteria also include low fibrinogen and high triglyceride and ferritin levels. Chemoimmunotherapy based on corticosteroids, epipodophyllotoxins, and cyclosporin succeeds in controlling the disease in the majority of patients, although remission is rarely obtained. Most patients suffer an early death unless they are treated by hematopoietic stem cell transplantation. (OMIM)

Genes annotated directly (5):
- STXBP2 (syntaxin binding protein 2): IAGP from ClinVar PMID:22451424; IAGP from ClinVar PMID:25564401; IAGP from ClinVar PMID:25741868
- UNC13D (unc-13 homolog D): IAGP from ClinVar; IAGP from ClinVar PMID:16825436; IAGP from ClinVar PMID:21931115
- STX11 (syntaxin 11): IAGP from ClinVar
- CDC42 (cell division cycle 42): IAGP from ClinVar PMID:25741868
- PRF1 (perforin 1): IAGP from ClinVar; IAGP from ClinVar PMID:1156555; IAGP from ClinVar PMID:11756153; 10 more

Further genes annotated to more specific terms (4):
- IL33R (interleukin 33 receptor)
- RANBP2 (RAN binding protein 2)
- IL33 (interleukin 33)
- RC3H1 (ring finger and CCCH-type domains 1)

Identifier: DOID:9004404
Synonyms: familial erythrophagocytic lymphohistiocytosis; familial hemophagocytic histiocytoses; familial hemophagocytic histiocytosis; familial hemophagocytic lymphohistiocytosis; familial hemophagocytic reticuloses; Familial Hemophagocytic Reticulosis
Parent terms: is a hemophagocytic lymphohistiocytosis; is a genetic disease
Child terms with annotated genes: familial hemophagocytic lymphohistiocytosis 2 (4); familial hemophagocytic lymphohistiocytosis 3 (1); familial hemophagocytic lymphohistiocytosis 4 (1); familial hemophagocytic lymphohistiocytosis 5 (2); Familial Hemophagocytic Lymphohistiocytosis 6 (1)
